Gene list: Cerebral Amyloid Angiopathy, Hereditary
Species: Homo sapiens
Database: Enrichr library DisGeNET
Set type: genes associated with a disease
Resource: https://www.disgenet.org

Genes (12):
APOE, APP, CD68, CST3, CTSD, GFAP, GSN, ITGAX, ITM2B, PRNP, PTPRC, SYP
